oxidoreductase activity, acting on metal ions, oxygen as acceptor
Macaca mulatta, Gene Ontology annotations

Catalysis of an oxidation-reduction in which the oxidation state of metal ion is altered and oxygen acts as an electron acceptor.

Identifier: GO:0016724
Parent terms: is a oxidoreductase activity, acting on metal ions
Child terms with annotated genes: ferroxidase activity (8)
Aspect: molecular function
Evidence codes: IEA electronic annotation

Genes annotated directly (1):
- CP (ceruloplasmin): enables, IEA

Further genes annotated to more specific terms (7):
LOC707011, FTHL17, HEPH, FXN, HEPHL1, FTH1, FTMT
